Organism: Homo sapiens
Source: Human Phenotype Ontology gene annotations

Genes with this phenotype in their diseases (18):
- ADNP (activity dependent neuroprotector homeobox): Helsmoortel-Van der Aa syndrome (ORPHA:404448, occasional); ADNP-related multiple congenital anomalies - intellectual disability - autism spectrum disorder (OMIM:615873, 44/54)
- CTNNB1 (catenin beta 1): Acrofacial dysostosis, Weyers type (ORPHA:952, very frequent)
- DHCR7 (7-dehydrocholesterol reductase): Smith-Lemli-Opitz syndrome (ORPHA:818, occasional)
- EVC (EvC ciliary complex subunit 1): Acrofacial dysostosis, Weyers type (ORPHA:952, very frequent)
- EVC2 (EvC ciliary complex subunit 2): Acrofacial dysostosis, Weyers type (ORPHA:952, very frequent)
- FBXO22 (F-box protein 22): Tayoun-Maawali syndrome (OMIM:621184, 1/14)
- INSR (insulin receptor): Rabson-Mendenhall syndrome (OMIM:262190); Rabson-Mendenhall syndrome (ORPHA:769, occasional)
- KRT16 (keratin 16): Pachyonychia congenita (ORPHA:2309, occasional)
- KRT17 (keratin 17): Pachyonychia congenita (ORPHA:2309, occasional)
- KRT6A (keratin 6A): Pachyonychia congenita (ORPHA:2309, occasional)
- KRT6B (keratin 6B): Pachyonychia congenita (ORPHA:2309, occasional)
- LMNA (lamin A/C): Autosomal semi-dominant severe lipodystrophic laminopathy (ORPHA:280365, frequent); Familial partial lipodystrophy, Dunnigan type (ORPHA:2348, frequent)
- NFIX (nuclear factor I X): Malan overgrowth syndrome (OMIM:614753, 1/3)
- NSD1 (nuclear receptor binding SET domain protein 1): Sotos syndrome (OMIM:117550)
- PIK3CA (phosphatidylinositol-4,5-bisphosphate 3-kinase catalytic subunit alpha): Congenital infiltrating lipomatosis of the face (ORPHA:583097, frequent)
- RPS6KA3 (ribosomal protein S6 kinase A3): Coffin-Lowry syndrome (ORPHA:192, occasional)
- SPECC1L (sperm antigen with calponin homology and coiled-coil domains 1 like): SPECC1L-related hypertelorism syndrome (ORPHA:1519, occasional)
- ZSWIM6 (zinc finger SWIM-type containing 6): neurodevelopmental disorder with movement abnormalities, abnormal gait, and autistic features (OMIM:617865, 2/7)

Further genes annotated to more specific terms (31):
- BCL11B (BCL11 transcription factor B)
- EHMT1 (euchromatic histone lysine methyltransferase 1)
- GLI3 (GLI family zinc finger 3)
- VARS1 (valyl-tRNA synthetase 1)
- CILK1 (ciliogenesis associated kinase 1)
- FGFR2 (fibroblast growth factor receptor 2)
- FLNA (filamin A)
- KMT2C (lysine methyltransferase 2C)
- AMER1 (APC membrane recruitment protein 1)
- NEK1 (NIMA related kinase 1)
- ZMPSTE24 (zinc metallopeptidase STE24)
- POLR3A (RNA polymerase III subunit A)
- PTH1R (parathyroid hormone 1 receptor)
- CREBBP (CREB binding lysine acetyltransferase)
- C2CD3 (C2 domain containing 3 centriole elongation regulator)
- EP300 (EP300 lysine acetyltransferase)
- GTF2H5 (general transcription factor IIH subunit 5)
- SUPT7L (SPT7 like, STAGA complex subunit gamma)
- DPH1 (diphthamide biosynthesis 1)
- CEP120 (centrosomal protein 120)
- FAM20C (FAM20C golgi associated secretory pathway kinase)
- MKS1 (MKS transition zone complex subunit 1)
- KMT2D (lysine methyltransferase 2D)
- DSP (desmoplakin)
- CHD6 (chromodomain helicase DNA binding protein 6)
- MID1 (midline 1)
- POLR3B (RNA polymerase III subunit B)
- INTU (inturned planar cell polarity protein)
- KDM6A (lysine demethylase 6A)
- KDF1 (keratinocyte differentiation factor 1)
- JUP (junction plakoglobin)

Phenotype: Advanced eruption of teeth
Premature tooth eruption, which can be defined as tooth eruption more than 2 SD earlier than the mean eruption age.
Identifier: HP:0006288
Synonyms: Advanced dental eruption; Advanced tooth eruption; Early dental eruption; Early eruption of teeth; Eruption, advanced; Premature dental eruption
Parent terms: is a Abnormality of dental eruption
Child terms with annotated genes: Natal tooth (39)
